Histamine
Homo sapiens, Harmonizome dataset HMDB Metabolites of Enzymes

A 1H-imidazol-4-yl group substituted at position C-4 by a 2-aminoethyl group. (Chemical Entities of Biological Interest Ontology, CHEBI_18295)

Link: http://www.hmdb.ca/metabolites/HMDB00870
Set type: metabolite
Association: protein-metabolite associations by manual literature curation
Measurement: association by literature curation

Genes (10):
AOC2, DDC, HDC, HNMT, HRH1, HRH2, HRH3, HRH4, SLC18A2, ZNF219
